immune system disease
Xenopus laevis, Alliance of Genome Resources disease annotations

A disease of anatomical entity that is located in the immune system.

Identifier: DOID:2914
Synonyms: diseases of immune system; Immune Disease; Immune Diseases; Immune Disorder; Immune Disorders; Immune System Diseases
Parent terms: is a disease of anatomical entity; is a Immune & Inflammatory Diseases
Child terms with annotated genes: hypersensitivity reaction disease (100); immune system cancer (344); ICHAD syndrome (2); immunodysregulation with variable immunodeficiency and autoimmunity (2); graft-versus-host disease (39); hemolytic disease of the fetus (6); allergic disease (453); membranoproliferative glomerulonephritis (10); autoimmune disease (843); primary immunodeficiency disease (1110); lymphatic system disease (723); Growth Hormone Insensitivity with Immune Dysregulation (2); Thrombocytopenic Purpura (26); Immunoproliferative Disorders (465)
Further genes annotated only to more specific terms: 1750
Evidence codes: IEA electronic annotation

Associated genes (52):
- acvr2b.L (activin A receptor type 2B L homeolog): implicated via orthology, IEA based on ACVR2B (Hsa)
- acvr2b.S (activin A receptor type 2B S homeolog): implicated via orthology, IEA based on ACVR2B (Hsa)
- apoa1.L (apolipoprotein A-I L homeolog): marker via orthology, IEA based on APOA1 (Hsa)
- apoa1.S (apolipoprotein A-I S homeolog): marker via orthology, IEA based on APOA1 (Hsa)
- bag6.L (BAG cochaperone 6 L homeolog): implicated via orthology, IEA based on BAG6 (Hsa)
- bag6.S (BAG cochaperone 6 S homeolog): implicated via orthology, IEA based on BAG6 (Hsa)
- cd40.L (CD40 molecule, TNF receptor superfamily member 5 L homeolog): implicated via orthology, IEA based on CD40 (Hsa) | marker via orthology, IEA based on CD40 (Hsa)
- cd40.S (CD40 molecule, TNF receptor superfamily member 5 S homeolog): implicated via orthology, IEA based on CD40 (Hsa) | marker via orthology, IEA based on CD40 (Hsa)
- cd40lg.L (CD40 ligand (TNF superfamily, member 5, hyper-IgM syndrome) L homeolog): marker via orthology, IEA based on CD40LG (Hsa)
- cd40lg.S (CD40 ligand (TNF superfamily, member 5, hyper-IgM syndrome) S homeolog): marker via orthology, IEA based on CD40LG (Hsa)
- col1a2.L (collagen type I alpha 2 L homeolog): marker via orthology, IEA based on COL1A2 (Hsa)
- col1a2.S (collagen type I alpha 2 S homeolog): marker via orthology, IEA based on COL1A2 (Hsa)
- col3a1.L (collagen, type III, alpha 1 (Ehlers-Danlos syndrome type IV, autosomal dominant) L homeolog): marker via orthology, IEA based on COL3A1 (Hsa)
- col3a1.S (collagen, type III, alpha 1 (Ehlers-Danlos syndrome type IV, autosomal dominant) S homeolog): marker via orthology, IEA based on COL3A1 (Hsa)
- csf1.S (colony stimulating factor-1 S homeolog): marker via orthology, IEA based on CSF1 (Hsa)
- csf3.L (colony stimulating factor 3 L homeolog): marker via orthology, IEA based on CSF3 (Hsa)
- csf3.S (colony stimulating factor 3 S homeolog): marker via orthology, IEA based on CSF3 (Hsa)
- ctla4.L (cytotoxic T-lymphocyte associated protein 4 L homeolog): implicated via orthology, IEA based on CTLA4 (Hsa)
- ctla4.S (cytotoxic T-lymphocyte associated protein 4 S homeolog): implicated via orthology, IEA based on CTLA4 (Hsa)
- cxcl10.L (C-X-C motif chemokine ligand 10 L homeolog): marker via orthology, IEA based on CXCL10 (Hsa)
- cxcl10.S (C-X-C motif chemokine ligand 10 S homeolog): marker via orthology, IEA based on CXCL10 (Hsa)
- foxp3.L (forkhead box P3 L homeolog): marker via orthology, IEA based on FOXP3 (Hsa)
- foxp3.S (forkhead box P3 S homeolog): marker via orthology, IEA based on FOXP3 (Hsa)
- fto.L (FTO alpha-ketoglutarate dependent dioxygenase L homeolog): implicated via orthology, IEA based on FTO (Hsa)
- gstt1.L (glutathione S-transferase theta 1 L homeolog): implicated via orthology, IEA based on GSTT1 (Hsa)
- havcr1.L (hepatitis A virus cellular receptor 1 L homeolog): marker via orthology, IEA based on HAVCR1 (Hsa)
- il10.L (interleukin 10 L homeolog): implicated via orthology, IEA based on IL10 (Hsa)
- il10.S (interleukin 10 S homeolog): implicated via orthology, IEA based on IL10 (Hsa)
- il1b.L (interleukin 1 beta L homeolog): implicated via orthology, IEA based on IL1B (Hsa) | marker via orthology, IEA based on IL1B (Hsa)
- il1b.S (interleukin 1 beta S homeolog): marker via orthology, IEA based on IL1B (Hsa) | implicated via orthology, IEA based on IL1B (Hsa)
- irak2.L (interleukin 1 receptor associated kinase 2 L homeolog): implicated via orthology, IEA based on IRAK2 (Hsa)
- itgb3.L (integrin subunit beta 3 L homeolog): implicated via orthology, IEA based on ITGB3 (Hsa)
- mmp3.L (matrix metallopeptidase 3 L homeolog): marker via orthology, IEA based on MMP3 (Hsa)
- nppa.L (natriuretic peptide A L homeolog): implicated via orthology, IEA based on NPPA (Hsa)
- nppa.S (natriuretic peptide A S homeolog): implicated via orthology, IEA based on NPPA (Hsa)
- nr3c1.L (nuclear receptor subfamily 3 group C member 1 L homeolog): implicated via orthology, IEA based on NR3C1 (Hsa)
- nr3c1.S (nuclear receptor subfamily 3 group C member 1 S homeolog): implicated via orthology, IEA based on NR3C1 (Hsa)
- pdcd1.L (programmed cell death 1 L homeolog): marker via orthology, IEA based on PDCD1 (Hsa)
- pdcd1.S (programmed cell death 1 S homeolog): marker via orthology, IEA based on PDCD1 (Hsa)
- plat.L (plasminogen activator, tissue L homeolog): marker via orthology, IEA based on PLAT (Hsa)
- prrc2a.L (proline rich coiled-coil 2A L homeolog): implicated via orthology, IEA based on PRRC2A (Hsa)
- prrc2a.S (proline rich coiled-coil 2A S homeolog): implicated via orthology, IEA based on PRRC2A (Hsa)
- sell.L (selectin L L homeolog): marker via orthology, IEA based on SELL (Hsa)
- sell.S (selectin L S homeolog): marker via orthology, IEA based on SELL (Hsa)
- stat4.L (signal transducer and activator of transcription 4 L homeolog): implicated via orthology, IEA based on STAT4 (Hsa)
- tlr2.L (toll like receptor 2 L homeolog): implicated via orthology, IEA based on TLR2 (Hsa)
- tlr2.S (toll like receptor 2 S homeolog): implicated via orthology, IEA based on TLR2 (Hsa)
- tlr9.L (toll like receptor 9 L homeolog): implicated via orthology, IEA based on TLR9 (Hsa)
- tnf.L (tumor necrosis factor L homeolog): marker via orthology, IEA based on TNF (Hsa)
- tnf.S (tumor necrosis factor S homeolog): marker via orthology, IEA based on TNF (Hsa)
- tpmt.L (thiopurine S-methyltransferase L homeolog): implicated via orthology, IEA based on TPMT (Hsa)
- tpo.S (thyroid peroxidase S homeolog): implicated via orthology, IEA based on TPO (Hsa)
